WAY-272495
Homo sapiens, Probes & Drugs

Targets (8):
- FTL (ferritin light chain): biochemical pActivity 4.65
- GAA (alpha glucosidase): biochemical pActivity 4.3
- RAD51 (RAD51 recombinase): biochemical pActivity 5.4
- DNAB: biochemical pActivity 4.41
- PTPN11 (protein tyrosine phosphatase non-receptor type 11): biochemical pActivity 5.05
- MEN1 (menin 1): biochemical pActivity 4.62
- POLB (DNA polymerase beta): biochemical pActivity 5.35
- KMT2A (lysine methyltransferase 2A): biochemical pActivity 4.62
